# L-iditol 2-dehydrogenase (NAD+) activity

Organism: Bos taurus
Source: Gene Ontology annotations
Aspect: molecular function
Evidence codes: EXP inferred from experiment; IBA biological aspect of ancestor; IEA electronic annotation; TAS traceable author statement

Catalysis of the reaction: L-iditol + NAD+ = L-sorbose + NADH + H+. Acts on a number of sugar alcohols, including (but not limited to) L-iditol, D-glucitol, D-xylitol, and D-galactitol.

Genes annotated directly (1):
- SORD (sorbitol dehydrogenase): enables, TAS PMID:15649778; EXP PMID:9143345; IEA; IBA

Identifier: GO:0003939
Parent terms: is a alcohol dehydrogenase (NAD+) activity
